GO term: siderophore-iron import into cell
Species: Pseudomonas aeruginosa PAO1
Database: Gene Ontology annotations
Description: A process in which iron (Fe3+) is solubilized by ferric iron-specific chelators, known as siderophores is imported into the cell by transmembrane transport or endocytosis.
Identifier: GO:0033214
Synonyms: iron assimilation by chelation and transport
Parent terms: is a import into cell; is a siderophore-dependent iron import pathway; is a iron coordination entity transport
Child terms with annotated genes: ferric-enterobactin import into cell (2); ferric-hydroxamate import into cell (1)
Aspect: biological process
Evidence codes: IBA biological aspect of ancestor; IEA electronic annotation

Genes annotated directly: involved in, IBA (20):
fecA, femA, fepD, fepG, fiuA, foxA, fptA, fpvA, fpvB, PA0151, PA0434, PA1302, PA1322, PA2911, PA2914, PA3268, PA4514, PA4707, PA4837, PA4897

Genes annotated directly: involved in, IEA (13):
- femI (ECF sigma factor FemI)
- hasR (heme uptake outer membrane receptor HasR)
- oprC (copper transport outer membrane porin OprC)
- PA0781 (hypothetical protein)
- PA1365 (siderophore receptor)
- PA1613 (hypothetical protein)
- PA1922 (TonB-dependent receptor)
- PA2289 (hypothetical protein)
- PA4156 (TonB-dependent receptor)
- PA4675 (TonB-dependent receptor)
- pfeA (ferric enterobactin receptor)
- phuR (heme/hemoglobin uptake outer membrane receptor PhuR)
- pirA (outer membrane receptor FepA)

Further genes annotated to more specific terms (2):
- fepB (iron-enterobactin transporter periplasmic binding protein)
- fepC (ferric enterobactin transporter FepC)
